Organism: Homo sapiens
Source: Probes & Drugs

Targets (5):
- SSTR2 (somatostatin receptor 2): agonist; cellular pActivity 10.1; drug target
- SSTR1 (somatostatin receptor 1): cellular pActivity 6.8
- SSTR3 (somatostatin receptor 3): cellular pActivity 7.7
- SSTR4 (somatostatin receptor 4): cellular pActivity 6.8
- SSTR5 (somatostatin receptor 5): cellular pActivity 8.3

Compound: VAPREOTIDE
